Gene set: samhd1
Species: Homo sapiens
Database: Harmonizome dataset GeneRIF Biological Term Annotations
Description: SAM domain and HD domain 1. This gene may play a role in regulation of the innate immune response. The encoded protein is upregulated in response to viral infection and may be involved in mediation of tumor necrosis factor-alpha proinflammatory responses. Mutations in this gene have been associated with Aicardi-Goutieres syndrome. [provided by RefSeq, Mar 2010] (NCBI Entrez Gene Database, 25939)
Set type: biological term
Association: gene-biological term associations from literature-supported statements describing functions of genes
Measurement: association by literature curation

Genes (15):
- APOBEC3G (apolipoprotein B mRNA editing enzyme catalytic subunit 3G)
- BAX (BCL2 associated X, apoptosis regulator)
- BST2 (bone marrow stromal cell antigen 2)
- CD4 (CD4 molecule)
- CDK2 (cyclin dependent kinase 2)
- CDK6 (cyclin dependent kinase 6)
- DCAF1 (DDB1 and CUL4 associated factor 1)
- IL18 (interleukin 18)
- KPNA2 (karyopherin subunit alpha 2)
- KPNB1 (karyopherin subunit beta 1)
- MIR181B1 (microRNA 181b-1)
- SAMHD1 (SAM and HD domain containing deoxynucleoside triphosphate triphosphohydrolase 1)
- SKP2 (S-phase kinase associated protein 2)
- STING1 (stimulator of interferon response cGAMP interactor 1)
- TRIM5 (tripartite motif containing 5)
